Organism: Xenopus tropicalis
Source: Gene Ontology annotations
Aspect: biological process
Evidence codes: IEA electronic annotation

Genes annotated directly (1):
- pten (phosphatase and tensin homolog): acts upstream of or within, IEA

Further genes annotated to more specific terms (115):
- abhd8 (abhydrolase domain containing 8)
- acd (ACD shelterin complex subunit and telomerase recruitment factor)
- add1 (adducin 1)
- add2 (adducin 2)
- add3 (adducin 3)
- ankrd13a (ankyrin repeat domain 13A)
- ankrd13b (ankyrin repeat domain 13B)
- apc (adenomatous polyposis coli)
- apc2 (adenomatosis polyposis coli 2)
- arhgap24 (Rho GTPase activating protein 24)
- arhgap28 (Rho GTPase activating protein 28)
- arpin (actin related protein 2/3 complex inhibitor)
- avil (advillin)
- bcl11a (BCL11A, BAF complex component)
- bmerb1 (bMERB domain containing 1)
- bub1 (BUB1 mitotic checkpoint serine/threonine kinase)
- bub1b (BUB1B, mitotic checkpoint serine/threonine kinase)
- bub3 (BUB3 mitotic checkpoint protein)
- camsap1 (calmodulin regulated spectrin associated protein 1)
- camsap2 (calmodulin regulated spectrin associated protein family member 2)
- camsap3 (calmodulin regulated spectrin associated protein family member 3)
- capg (capping protein (actin filament), gelsolin-like)
- capza1 (capping actin protein of muscle Z-line subunit alpha 1)
- capza2 (capping actin protein of muscle Z-line subunit alpha 2)
- capzb (capping actin protein of muscle Z-line subunit beta)
- ccnf (cyclin F)
- cdk5rap2 (CDK5 regulatory subunit associated protein 2)
- cep97 (centrosomal protein 97kDa)
- ckap2 (cytoskeleton associated protein 2)
- clasp1 (cytoplasmic linker associated protein 1)
- cptp (ceramide-1-phosphate transfer protein)
- cracd (capping protein inhibiting regulator of actin dynamics)
- dysf (dysferlin)
- eri1 (exoribonuclease 1)
- eri2 (ERI1 exoribonuclease family member 2)
- eri3 (ERI1 exoribonuclease family member 3)
- fbxo43 (F-box protein 43)
- fbxo5 (F-box protein 5)
- flii (FLII actin remodeling protein)
- gmfb (glia maturation factor, beta)
- gmfg (glia maturation factor, gamma)
- gsn (gelsolin)
- hip1 (huntingtin interacting protein 1)
- hip1r (huntingtin interacting protein 1 related)
- hormad1 (HORMA domain containing 1)
- inpp5j (inositol polyphosphate-5-phosphatase J)
- itgb1bp1 (integrin subunit beta 1 binding protein 1)
- kank1 (KN motif and ankyrin repeat domains 1)
- kank2 (KN motif and ankyrin repeat domains 2)
- kank3 (KN motif and ankyrin repeat domains 3)
- kank4 (KN motif and ankyrin repeat domains 4)
- klhl22 (kelch like family member 22)
- kntc1 (kinetochore associated 1)
- lgals3 (lectin, galactoside-binding, soluble, 3)
- lmod1 (leiomodin 1)
- lmod2 (leiomodin 2)
- lmod3 (leiomodin 3)
- LOC100496020 (adseverin)
- LOC100496148 (galectin-4)
- LOC116406955 (galectin-3-like)
- lrpap1 (LDL receptor related protein associated protein 1)
- mad1l1 (mitotic arrest deficient 1 like 1)
- mad2l1 (mitotic arrest deficient 2 like 1)
- mapre1 (microtubule associated protein RP/EB family member 1)
- mpv17l (MPV17 mitochondrial membrane protein-like)
- mtm1 (myotubularin 1)
- nme6 (NME/NM23 nucleoside diphosphate kinase 6)
- odf2l (outer dense fiber of sperm tails 2-like)
- phf23 (PHD finger protein 23)
- plekhh2 (pleckstrin homology, MyTH4 and FERM domain containing H2)
- ptpn13 (protein tyrosine phosphatase non-receptor type 13)
- rhpn1 (rhophilin, Rho GTPase binding protein 1)
- rhpn2 (rhophilin, Rho GTPase binding protein 2)
- rtel1 (regulator of telomere elongation helicase 1)
- rubcn (RUN domain and cysteine-rich domain containing, Beclin 1-interacting protein)
- saxo6 (stabilizer of axonemal microtubules 6)
- scaf4 (SR-related CTD associated factor 4)
- scin (scinderin)
- slc35f6 (solute carrier family 35 member F6)
- spdl1 (spindle apparatus coiled-coil protein 1)
- sptb (spectrin beta, erythrocytic)
- sptbn1 (spectrin, beta, non-erythrocytic 1)
- sptbn2 (spectrin, beta, non-erythrocytic 2)
- sptbn4 (spectrin, beta, non-erythrocytic 4)
- ssh1 (slingshot protein phosphatase 1)
- ssh2 (slingshot protein phosphatase 2)
- ssh3 (slingshot protein phosphatase 3)
- styxl1 (serine/threonine/tyrosine interacting-like 1)
- svil (supervillin)
- svip (small VCP/p97-interacting protein)
- tbcd (tubulin folding cofactor D)
- ten1 (TEN1 CST complex subunit)
- terf1 (telomeric repeat binding factor (NIMA-interacting) 1)
- terf2 (telomeric repeat binding factor 2)
- tex14 (testis expressed 14, intercellular bridge forming factor)
- tmem182 (transmembrane protein 182)
- tmem39a (transmembrane protein 39A)
- tmod1 (tropomodulin 1)
- tmod2 (tropomodulin 2)
- tmod3 (tropomodulin 3)
- tmod4 (tropomodulin 4)
- trip13 (thyroid hormone receptor interactor 13)
- ttk (TTK protein kinase)
- twf1 (twinfilin actin binding protein 1)
- twf2 (twinfilin actin binding protein 2)
- ulk1 (unc-51 like autophagy activating kinase 1)
- ulk2 (unc-51 like autophagy activating kinase 2)
- unc119 (unc-119 lipid binding chaperone)
- usp10 (ubiquitin specific peptidase 10)
- vat1 (vesicle amine transport 1)
- vil1 (villin 1)
- vill (villin like)
- znf207 (zinc finger protein 207)
- zw10 (zw10 kinetochore protein)
- zwilch (zwilch kinetochore protein)

GO term: negative regulation of cellular component organization
Any process that stops, prevents, or reduces the frequency, rate or extent of a process involved in the formation, arrangement of constituent parts, or disassembly of cell structures, including the plasma membrane and any external encapsulating structures such as the cell wall and cell envelope.
Identifier: GO:0051129
Synonyms: down regulation of cell organization; down-regulation of cell organization; downregulation of cell organization
Parent terms: is a negative regulation of cellular process; is a regulation of cellular component organization
Regulates: negatively regulates cellular component organization
Child terms with annotated genes: negative regulation of organelle organization (90); negative regulation of protein-containing complex assembly (43); negative regulation of cell projection organization (6); negative regulation of syncytium formation by plasma membrane fusion (1); negative regulation of protein-containing complex disassembly (41); negative regulation of endocytosis (9); negative regulation of cell-substrate junction organization (1); negative regulation of cell junction assembly (2); negative regulation of supramolecular fiber organization (55); negative regulation of t-circle formation (1); negative regulation of chromatin organization (3); negative regulation of synapse organization (1); negative regulation of barbed-end actin filament capping (1)
